Organism: Homo sapiens
Source: Harmonizome dataset Sanger Dependency Map Cancer Cell Line Proteomics
Set type: cell line
Association: gene-cell line associations by differential expression of genes across cell lines
Measurement: protein expression by mass spectrometry

Higher abundance (99):
- FLAD1 (flavin adenine dinucleotide synthetase 1)
- CMAS (cytidine monophosphate N-acetylneuraminic acid synthetase)
- UBQLN4 (ubiquilin 4)
- CDK13 (cyclin dependent kinase 13)
- LOC102724978
- MRPL1 (mitochondrial ribosomal protein L1)
- SRI (sorcin)
- CCDC22 (CCC complex scaffolding subunit CCDC22)
- BCKDHA (branched chain keto acid dehydrogenase E1 subunit alpha)
- WWP2 (WW domain containing E3 ubiquitin protein ligase 2)
- MRPL40 (mitochondrial ribosomal protein L40)
- HECTD1 (HECT domain E3 ubiquitin protein ligase 1)
- MRPL55 (mitochondrial ribosomal protein L55)
- RPL22L1 (ribosomal protein L22 like 1)
- ACBD3 (acyl-CoA binding domain containing 3)
- FH (fumarate hydratase)
- ASS1 (argininosuccinate synthase 1)
- POF1B (POF1B actin binding protein)
- SERPINB5 (serpin family B member 5)
- SYNE1 (spectrin repeat containing nuclear envelope protein 1)
- FAM3D (FAM3 metabolism regulating signaling molecule D)
- AHCYL1 (adenosylhomocysteinase like 1)
- TOR1AIP1 (torsin 1A interacting protein 1)
- RNPEP (arginyl aminopeptidase)
- MTTP (microsomal triglyceride transfer protein)
- INTS7 (integrator complex subunit 7)
- ERCC4 (ERCC excision repair 4, endonuclease catalytic subunit)
- DDAH1 (dimethylarginine dimethylaminohydrolase 1)
- ACAA2 (acetyl-CoA acyltransferase 2)
- MRPL50 (mitochondrial ribosomal protein L50)
- RAD18 (RAD18 E3 ubiquitin protein ligase)
- CCAR1 (cell division cycle and apoptosis regulator 1)
- HDHD3 (haloacid dehalogenase like hydrolase domain containing 3)
- FLVCR1 (FLVCR choline and heme transporter 1)
- COBLL1 (cordon-bleu WH2 repeat protein like 1)
- NADK2 (NAD kinase 2, mitochondrial)
- TRIP4 (thyroid hormone receptor interactor 4)
- SLC12A2 (solute carrier family 12 member 2)
- ETHE1 (ETHE1 persulfide dioxygenase)
- MRPL30 (mitochondrial ribosomal protein L30)
- PLBD1 (phospholipase B domain containing 1)
- HDGF (heparin binding growth factor)
- PTBP3 (polypyrimidine tract binding protein 3)
- PDSS2 (decaprenyl diphosphate synthase subunit 2)
- PFKFB2 (6-phosphofructo-2-kinase/fructose-2,6-biphosphatase 2)
- ALDH2 (aldehyde dehydrogenase 2 family member)
- YRDC (yrdC N6-threonylcarbamoyltransferase domain containing)
- HADH (hydroxyacyl-CoA dehydrogenase)
- TTC19 (tetratricopeptide repeat domain 19)
- MRPL33 (mitochondrial ribosomal protein L33)
- NTPCR (nucleoside-triphosphatase, cancer-related)
- FAM193B (family with sequence similarity 193 member B)
- IDH1 (isocitrate dehydrogenase (NADP(+)) 1)
- LOC105374084
- TARS2 (threonyl-tRNA synthetase 2, mitochondrial)
- PYCR2 (pyrroline-5-carboxylate reductase 2)
- MIA3 (MIA SH3 domain ER export factor 3)
- COA6 (cytochrome c oxidase assembly factor 6)
- HGH1 (HGH1 cochaperone)
- PEX6 (peroxisomal biogenesis factor 6)
- SFN (stratifin)
- MREG (melanoregulin)
- ANXA11 (annexin A11)
- VAC14 (VAC14 component of PIKFYVE complex)
- MUC1 (mucin 1, cell surface associated)
- TIMM44 (translocase of inner mitochondrial membrane 44)
- PTPRN2 (protein tyrosine phosphatase receptor type N2)
- ADK (adenosine kinase)
- SF3B2 (splicing factor 3b subunit 2)
- MCEE (methylmalonyl-CoA epimerase)
- OR52N2 (olfactory receptor family 52 subfamily N member 2)
- TMEM179B (transmembrane protein 179B)
- TAF5 (TATA-box binding protein associated factor 5)
- DSC2 (desmocollin 2)
- TSPAN3 (tetraspanin 3)
- RBM34 (RNA binding motif protein 34)
- C1orf116 (chromosome 1 open reading frame 116)
- SFT2D2 (SFT2 domain containing 2)
- ADAR (adenosine deaminase RNA specific)
- MPZL1 (myelin protein zero like 1)
- POLG (DNA polymerase gamma, catalytic subunit)
- EPB41L3 (erythrocyte membrane protein band 4.1 like 3)
- PPA2 (inorganic pyrophosphatase 2)
- DNAH8 (dynein axonemal heavy chain 8)
- LGALS3 (galectin 3)
- LETM1 (leucine zipper and EF-hand containing transmembrane protein 1)
- ISG15 (ISG15 ubiquitin like modifier)
- KLF5 (KLF transcription factor 5)
- ANXA3 (annexin A3)
- MORF4L1 (mortality factor 4 like 1)
- MRRF (mitochondrial ribosome recycling factor)
- MLEC (malectin)
- TMEM63A (transmembrane protein 63A)
- RNY3P9 (RNY3 pseudogene 9)
- S100P (S100 calcium binding protein P)
- COX20 (cytochrome c oxidase assembly factor COX20)
- ABHD11 (abhydrolase domain containing 11)
- GADD45GIP1 (GADD45G interacting protein 1)
- EBAG9 (estrogen receptor binding site associated antigen 9)

Lower abundance (99):
ABCD3, ABHD14A, ARPC1B, ASB9, ATN1, ATP5IF1, ATP6AP2, BLOC1S4, C17orf75, C5orf15, CASP2, CDKN2A, CKAP2, COG1, CTSZ, CTU2, CUL1, CWC22, CWF19L1, DBN1, DHRS3, DHX34, DNAJA2, EIF2B3, GBF1,
GLE1, GNAT2, GPX8, GRIPAP1, GTF3C1, GTF3C4, HACL1, HELLS, HIRA, HK1, INTS3, IRF6, KMT2B, LDHAL6B, MANBAL, MARCKS, MICAL2, MYCBP2, MYEF2, NGLY1, NR4A2, NUP37, PBRM1, PCBP3, PDK3,
PKP1, PPIP5K2, PPP6C, PRC1, PRKAA2, PRKDC, PSME4, PSMG1, PTK2B, QKI, RAB14, RAB35, RANBP6, RFC3, RHOC, RNF11, RNF14, RPL15P19, RPL18, RPL4, SEC31A, SELENOF, SHMT2, SI, SIGMAR1,
SIRPA, SLC25A5, SMPD4, SNX8, SORCS2, SORT1, SPRR1A, STK38, SUGP2, SUOX, TANK, TIMM17B, TMEM33, TOP2A, TRAFD1, TRMT2B, TXNDC9, UBE3C, UTP15, VPS11, YBEY, YEATS4, ZCCHC9, ZFYVE16

Gene list: SNU-407
cell line derived from Colorectal Carcinoma Metastasis (Cell Model Passports, SIDM00214)
Link: https://cellmodelpassports.sanger.ac.uk/passports/SIDM00214
